Organism: Homo sapiens
Source: Harmonizome dataset GO Molecular Function Annotations 2015
Set type: molecular function

Genes (16):
PTPN6, PTPRA, PTPRB, PTPRC, PTPRD, PTPRE, PTPRF, PTPRG, PTPRK, PTPRM, PTPRN2, PTPRO, PTPRR, PTPRS, PTPRU, PTPRZ1

Gene list: transmembrane receptor protein tyrosine phosphatase activity
Combining with a signal and transmitting the signal from one side of the membrane to the other to initiate a change in cell activity by catalysis of the reaction: protein tyrosine phosphate + H2O = protein tyrosine + phosphate. (Gene Ontology, GO_0005001)
Link: http://amigo.geneontology.org/amigo/term/GO:0005001
